Gene set: negative regulation of single stranded viral RNA replication via double stranded DNA intermediate
Species: Homo sapiens
Database: Harmonizome dataset GO Biological Process Annotations 2025
Description: Any process that stops, prevents, or reduces the frequency, rate or extent of single stranded viral RNA replication via double stranded DNA intermediate. (Gene Ontology, GO_0045869)
Link: http://amigo.geneontology.org/amigo/term/GO:0045869
Set type: biological process
Association: gene-biological process associations from curated gene annotations
Measurement: association by literature curation

Genes (10):
HMGA2, APOBEC3C, INPP5K, APOBEC3A_B, APOBEC3H, APOBEC3D, APOBEC3B, APOBEC3F, AICDA, APOBEC3G
